# BAIAP2

Organism: Homo sapiens
Source: Harmonizome dataset Pathway Commons Protein-Protein Interactions
Set type: interacting protein
Association: protein-protein associations from low-throughput or high-throughput protein-protein interaction data
Measurement: association by data aggregation

BAI1-associated protein 2. The protein encoded by this gene has been identified as a brain-specific angiogenesis inhibitor (BAI1)-binding protein. This adaptor protein links membrane bound G-proteins to cytoplasmic effector proteins. This protein functions as an insulin receptor tyrosine kinase substrate and suggests a role for insulin in the central nervous system. It also associates with a downstream effector of Rho small G proteins, which is associated with the formation of stress fibers and cytokinesis. This protein is involved in lamellipodia and filopodia formation in motile cells and may affect neuronal growth-cone guidance. This protein has also been identified as interacting with the dentatorubral-pallidoluysian atrophy gene, which is associated with an autosomal dominant neurodegenerative disease. Alternative splicing results in multiple transcript variants encoding distinct isoforms.[provided by RefSeq, Jan 2009] (NCBI Entrez Gene Database, 10458)

Genes (829):
ABI1, ABL1, ABLIM1, ABR, ACAP2, ACSF2, ACTB, ADGRB1, ADRM1, AFDN, AGAP3, AGK, AHNAK, AKT1S1, AMPD2, ANAPC7, ANKFY1, ANO5, ANXA1, ANXA6, ANXA9, AP1B1, AP1S1, AP2A1, AP2A2,
AP2B1, AP2M1, AP2S1, AP3B1, AP3D1, AP3M1, AP3S1, APOB, APP, APPL2, ARAF, ARAP3, ARCN1, ARF6, ARFGEF1, ARFGEF2, ARFRP1, ARHGAP1, ARHGAP17, ARHGAP18, ARHGAP8, ARHGEF1, ARHGEF10L, ARHGEF2, ARHGEF26,
ARL15, ARL2, ARL5A, ARL6IP1, ARL8B, ARMC8, ATG3, ATN1, ATP2A2, ATP2B4, ATP5F1A, ATP6V0C, ATP6V1A, ATP6V1B2, ATP6V1C2, ATP6V1D, ATP6V1E1, ATP6V1H, ATR, AXL, B2M, BAD, BCAP31, BCAR1, BCR,
BIN1, BLOC1S1, BLOC1S2, BLOC1S4, BLTP3B, BNIP1, BRAF, BRK1, BTC, C1QBP, CAB39, CALM1, CALR, CAMKK1, CANX, CASK, CBL, CCDC6, CD19, CD247, CD28, CD3G, CD80, CD86, CDC23,
CDC25C, CDC37, CDC42, CDC42BPB, CDC42BPG, CDC42EP1, CDC42SE2, CDH1, CDIPT, CDK1, CDK11A, CDK16, CDK17, CDK18, CDK5, CEP170, CEP170B, CEP250, CEP43, CGN, CHEK1, CHMP6, CHP1, CIB1, CISD2,
CKAP5, CLASP1, CLASP2, CLCN7, CLN5, CLPB, CLTA, CNTRL, COG3, COG4, COG5, COL17A1, COPB1, COPB2, COPE, COPZ1, CPLX1, CPSF6, CRTC1, CRTC2, CRTC3, CSNK1A1, CSNK1D, CSNK2A2, CSTA,
CTNNA1, CTNNA2, CTNNB1, CTNND1, CTSA, CUX1, CYFIP2, CYLD, DBR1, DCAF7, DCTN2, DDX6, DENND1A, DENND4A, DENND4C, DGKQ, DIAPH1, DMTN, DNM1L, DOCK1, DOCK11, DOCK5, DOP1B, DTNBP1, DUSP3,
DYNC1I2, DYNC1LI1, DYNC1LI2, DYNLL1, DYNLRB1, ECSIT, EDC3, EGF, EGFR, EHD1, EHD4, EIF4E2, ELMO3, ENAH, EPB41L2, EPB41L3, EPB41L5, EPHB2, EPS8, ERBB2, ERBB3, ERBB4, ERBIN, EREG, ERG28,
ERGIC1, ERGIC2, ERLIN2, ESPN, EVL, EXO1, EXOC1, EXOC2, EXOC3, EXOC4, EXOC5, EXOC6, EXOC7, EXOC8, EXPH5, FAM53C, FCGR1A, FCGR2A, FCGR3A, FERMT1, FGD3, FGD4, FGF1, FGF10, FGF16,
FGF17, FGF18, FGF19, FGF2, FGF20, FGF22, FGF23, FGF3, FGF4, FGF5, FGF6, FGF7, FGF8, FGF9, FGFR1, FGFR1OP2, FGFR2, FGFR3, FGFR4, FIG4, FLII, FNBP1L, FOXO3, FRS2, FYN,
GAB1, GAB2, GADD45GIP1, GALC, GAPVD1, GARRE1, GBA1, GBF1, GDI2, GIGYF1, GIGYF2, GM2A, GNA11, GNAQ, GNB1, GNB2, GNB3, GNB4, GNB5, GNG10, GNG11, GNG12, GNG13, GNG2, GNG3,
GNG4, GNG5, GNG7, GNG8, GNGT1, GNGT2, GOLGA7, GOLIM4, GOLPH3, GOLPH3L, GOLT1B, GOPC, GOSR1, GOSR2, GPRC5A, GRB2, GRIP1, GRTP1, GSK3B, GSTT1, GTPBP1, H1-10, H2AC1, HAUS1, HAUS3,
HAX1, HBEGF, HDAC4, HDAC5, HDAC7, HECW2, HGS, HIP1, HIP1R, HLA-A, HLA-B, HLA-E, HNRNPH1, HOOK1, HOOK2, HSP90AA1, HSPA2, HSPA5, HSPA8, HSPA9, HSPB1, HTT, IGHG1, IGHG2, IGHG3,
IGHG4, IGKC, IGKV1-5, IGKV4-1, IGLC1, IGLC2, IGLC3, IGLC6, ILK, INPP5D, INPP5J, INPP5K, INPPL1, IRF9, IRS1, IRS2, IRS4, IST1, ITGB4, ITPK1, JAK1, KANK1, KDM1A, KDR, KHDRBS1,
KIAA0930, KIAA1671, KIF11, KIF1B, KIF1C, KIF23, KIF5B, KIT, KITLG, KL, KLB, KLC1, KLC2, KLC3, KLC4, KLRC2, KLRD1, KLRK1, KNTC1, KSR1, LAMP1, LAMP2, LAMTOR3, LANCL1, LARP1,
LAT2, LCK, LEMD3, LIMA1, LIN7A, LIN7B, LIN7C, LMO7, LRBA, LRRFIP1, LSG1, LSR, LUZP1, LYN, MAD2L1, MAP1S, MAP2K1, MAP2K2, MAP2K3, MAP2K4, MAP3K2, MAPK1, MAPK13, MAPK14, MAPK3,
MAPK8, MAPKAPK2, MARK1, MARK2, MARK3, MAST2, MAST3, MCM2, MDM2, MET, MOB1B, MON2, MOSPD2, MTMR12, MTOR, MTREX, MVB12A, MVP, MYO18A, MYO6, MYOF, NAAA, NADK, NAGLU, NAPA,
NAPG, NAV1, NCAPG, NCKAP1, NCKIPSD, NCSTN, NEDD1, NEDD4, NEK6, NEK9, NELFA, NELFB, NELL1, NEU1, NF1, NF2, NIBAN2, NKIRAS2, NRAS, NRG1, NRG2, NRG3, NRG4, NSF, NUDC,
OSBP, OSBPL11, OSBPL3, OSBPL8, OXSR1, PACSIN2, PAK1, PAK4, PARD3, PARP8, PBX2, PCTP, PCYOX1, PDCD4, PDGFA, PDGFB, PDGFRA, PDGFRB, PDS5A, PDS5B, PDZD11, PDZD8, PFKFB2, PGAM5, PHLDA1,
PHLDA2, PHLDA3, PHLDB2, PI4KB, PICK1, PIK3AP1, PIK3C2A, PIK3C2B, PIK3C2G, PIK3CA, PIK3CB, PIK3CD, PIK3CG, PIK3R1, PIK3R2, PIK3R3, PIK3R4, PIK3R5, PIK3R6, PIP4K2A, PIP4K2B, PIP5K1A, PIP5K1B, PIP5K1C, PITPNA,
PITPNM1, PKP2, PLA2G4A, PLEK2, PLEKHA1, PLEKHA5, PLEKHA7, PLEKHF2, PLIN3, PMF1, PPFIA1, PPFIBP1, PPM1B, PPM1H, PPP1CA, PPP2R1B, PPP2R2A, PPP2R5D, PPT1, PRKAA1, PRKAA2, PRKAB1, PRKAG1, PRKAR2A, PRKCI,
PRKDC, PSAP, PSEN1, PTK2, PTK2B, PTP4A1, PTPN1, PTPN11, PTPN13, PTPN14, PTPN6, PTPN9, PTPRD, PTPRF, PUM1, R3HDM1, R3HDM2, RAB11FIP1, RAB11FIP2, RAB13, RAB18, RAB1A, RAB1B, RAB20, RAB21,
RAB25, RAB2A, RAB35, RAB3GAP2, RAB43, RAB5A, RAB5B, RAB7A, RAB8A, RAB9A, RABEP1, RABL2A, RAC1, RAF1, RALA, RALB, RALGPS2, RANBP1, RANGAP1, RAP1A, RAP1GDS1, RAP2B, RAPGEF6, RASAL2, RASSF8,
RB1, RBM25, RBX1, REEP1, REEP4, REPS1, RHEB, RHOA, RHOF, RHOG, RHOT1, RHOT2, RIC8A, RICTOR, RIN1, RINT1, RMND1, ROCK1, RPL17, RPS15, RPS26P11, RPS6KA1, RPS6KA3, RPS6KA4, RPS6KA5,
RRAS, RRAS2, RSU1, RTKN, RTN4, RUFY1, SACK1B, SACM1L, SAMD4A, SAMD4B, SCAMP1, SCAMP2, SCAMP3, SCAMP4, SCARB2, SCFD2, SCYL1, SDF4, SEC22B, SEC31A, SEC61A1, SEC61B, SEC61G, SEL1L, SELENBP1,
SEPTIN10, SEPTIN11, SEPTIN2, SEPTIN7, SEPTIN8, SEPTIN9, SERAC1, SERPINB4, SFN, SFPQ, SFT2D2, SGK3, SGPL1, SH2D2A, SH2D3A, SH3BP1, SH3GL2, SH3GLB1, SH3GLB2, SH3PXD2A, SH3RF1, SH3RF3, SHANK1, SHANK2, SHC1,
SHD, SHKBP1, SHROOM2, SHROOM3, SIGMAR1, SIPA1L3, SKP1, SLC25A6, SLC30A9, SLC3A2, SLC7A5, SMAD2, SMAD4, SMC1A, SMC3, SMC4, SNAP23, SNAP29, SNAPIN, SNF8, SNTB2, SNX1, SNX12, SNX13, SNX14,
SNX15, SNX17, SNX2, SNX27, SNX3, SNX4, SNX5, SNX6, SNX7, SNX8, SNX9, SORBS1, SORBS2, SOS1, SPC25, SPRR1A, SRC, SRGAP2, SRPK2, STAM, STARD7, STAT1, STAT3, STAT5A, STAT5B,
STAT6, STEAP3, STK3, STK38, STK39, STOML2, STX12, STX17, STX18, STX3, STX4, STX5, STX7, STXBP2, STXBP3, SUSD1, SYK, SYNJ2BP, TAGLN2, TANC2, TAOK1, TAOK3, TAP1, TAP2, TBC1D1,
TBC1D10B, TBC1D15, TBC1D17, TBC1D22A, TBC1D22B, TBC1D4, TBC1D5, TBC1D9B, TELO2, TGFBRAP1, TIAM1, TJP2, TLN1, TM9SF1, TMED1, TNFAIP8, TNK1, TP53BP2, TPD52L1, TRAPPC3, TRAPPC4, TRAPPC5, TRAT1, TREM2, TRIM24,
TRIM28, TRIM32, TRIP11, TSC1, TSC2, TSG101, TTC19, TTC28, TTI1, TUBGCP2, TXLNA, TYROBP, UBC, UNC93B1, URGCP, USE1, USO1, USP54, USP8, USP9X, VAC14, VAMP3, VAMP8, VAPA, VAPB,
VASP, VAV1, VEGFA, VIPAS39, VPS11, VPS13A, VPS16, VPS18, VPS25, VPS26A, VPS28, VPS29, VPS33A, VPS33B, VPS35, VPS36, VPS37B, VPS39, VPS45, VPS51, VPS52, VRK1, VTA1, WASF1, WASF2,
WASH2P, WASHC4, WASHC5, WASL, WDFY1, WDFY3, WLS, WNK1, WWOX, XPO4, XPO7, XPOT, XRN2, YIF1A, YKT6, YTHDF1, YWHAB, YWHAE, YWHAG, YWHAH, YWHAQ, YWHAZ, ZCCHC8, ZDHHC17, ZFP36L2,
ZFPL1, ZMYM2, ZW10, ZWILCH

Link: http://www.ncbi.nlm.nih.gov/gene/10458
